Organism: Homo sapiens
Source: Enrichr library Virus-Host PPI P-HIPSTer 2020
Set type: human proteins that interact, or are predicted to interact, with a virus or viral protein
Resource: http://phipster.org/

Genes (11):
CUL3 NPM1 CDK2 GRB2 SUMO2 CUL1 YWHAZ APP STAT3 TP53 TERF2

Gene list: Human rhinovirus A10 3D
